# AMP binding

Organism: Candida parapsilosis CDC317
Source: Gene Ontology annotations
Aspect: molecular function
Evidence codes: IEA electronic annotation

Binding to AMP, adenosine monophosphate.

Genes annotated directly: enables, IEA (4):
ACS1, ACS2, ADE12, SNF4

Identifier: GO:0016208
Parent terms: is a adenyl ribonucleotide binding; is a anion binding; is a cation binding
